Organism: Mus musculus
Source: Mouse Genome Informatics, Mammalian Phenotype annotations of single-gene genotypes

Genes whose perturbation gives this phenotype (9):
- Evc (EvC ciliary complex subunit 1): Evc<tm1Jago>/Evc<tm1Jago> PMID:17660199
- Grhl3 (grainyhead like transcription factor 3): Grhl3<tm1Jane>/Grhl3<tm1Jane> PMID:20654612
- Rpl38 (ribosomal protein L38): Rpl38<Rbt>/Rpl38<+> PMID:8995757
- Mesp2 (mesoderm posterior 2): Mesp2<tm4Ysa>/Mesp2<tm4Ysa> PMID:10932180
- Acp2 (acid phosphatase 2, lysosomal): Acp2<tm1Psa>/Acp2<tm1Psa> PMID:9228031
- Cep57 (centrosomal protein 57): Cep57<em1Jvd>/Cep57<em1Jvd> PMID:30035751
- Pax1 (paired box 1): Pax1<un-ex>/Pax1<un-ex> PMID:7875377
- Ripply2 (ripply transcriptional repressor 2): Ripply2<tm1Asas>/Ripply2<tm1Asas> PMID:17531978; Ripply2<tm1.1Ysa>/Ripply2<tm1.1Ysa> PMID:20346937
- Scube3 (signal peptide, CUB domain, EGF-like 3): Scube3<m1Mhda>/Scube3<m1Mhda> PMID:27815347

Further genes annotated to more specific terms (3):
- Uncx (UNC homeobox)
- Psen1 (presenilin 1)
- Cirsr (corepressor of RBPJ and splicing regulator)

Phenotype: abnormal vertebral pedicle morphology
any structural anomaly of the two short, thick processes, which project backward, one on either side, from the upper part of the body to the laminae
Identifier: MP:0004604
Parent terms: is a abnormal vertebral arch morphology
Child terms with annotated genes: absent vertebral pedicles (4)
